Organism: Homo sapiens
Source: Harmonizome dataset Pathway Commons Protein-Protein Interactions
Set type: interacting protein
Association: protein-protein associations from low-throughput or high-throughput protein-protein interaction data
Measurement: association by data aggregation

Genes (13):
ACTN2, AKAP9, CAMK2A, CAMK2B, CAMK2D, CAMK2G, DLG4, GRIN1, GRIN2A, GRIN2B, GRIN2C, GRIN2D, NEFL

Gene set: SLC22A15
solute carrier family 22, member 15. Organic ion transporters, such as SLC22A15, transport various medically and physiologically important compounds, including pharmaceuticals, toxins, hormones, neurotransmitters, and cellular metabolites. These transporters are also referred to as amphiphilic solute facilitators (ASFs).[supplied by OMIM, Apr 2004] (NCBI Entrez Gene Database, 55356)
Link: http://www.ncbi.nlm.nih.gov/gene/55356
